Organism: Candida albicans SC5314
Source: Gene Ontology annotations
Aspect: molecular function
Evidence codes: IEA electronic annotation

Genes annotated directly (1):
- CAALFM_CR05980WA (ubiquitin-specific protease): enables, IEA

GO term: K63-linked deubiquitinase activity
Hydrolysis of a ubiquitin unit from a ubiquitinated protein linked via the Lys63 residue of ubiquitin.
Identifier: GO:0061578
Synonyms: K63-specific deubiquitinase activity; Lys63-specific deubiquitinase activity
Parent terms: is a deubiquitinase activity
